MMP19 (Homo sapiens): relations recorded in MSigDB transcription factor motif sets

MMP19 has its expression controlled by BACH2; HSF2; JUN; NFE2; NFE2L2.